GO term: neurotransmitter secretion
Species: Bos taurus
Database: Gene Ontology annotations
Description: The regulated release of neurotransmitter from the presynapse into the synaptic cleft via calcium-regulated exocytosis during synaptic transmission.
Identifier: GO:0007269
Synonyms: neurotransmitter release; neurotransmitter secretory pathway
Parent terms: is a neurotransmitter transport; is a establishment of localization in cell; is a signal release from synapse; part of chemical synaptic transmission
Child terms with annotated genes: synaptic vesicle exocytosis (25)
Aspect: biological process
Evidence codes: IBA biological aspect of ancestor; IEA electronic annotation

Genes annotated directly (3):
- SYN1 (synapsin I): involved in, IEA
- SYN2 (synapsin II): involved in, IEA
- SYN3 (synapsin III): involved in, IEA

Genes annotated directly: involved in, IBA (4):
- LIN7A (lin-7 homolog A, crumbs cell polarity complex component)
- LIN7B (lin-7 homolog B, crumbs cell polarity complex component)
- LIN7C (lin-7 homolog C, crumbs cell polarity complex component)
- PDZD11 (PDZ domain containing 11)

Further genes annotated to more specific terms (25):
RPH3AL OTOF SNAP29 SYT8 STX19 CPLX3 STX1B STXBP1 RIMS1 VAMP2 PPFIA3 CPLX2 CPLX1 SNAP47 STXBP2 SNCA SNAP25 CADPS RPH3A UNC13C SV2A RAB3A SYT1 CADPS2 CPLX4
